Organism: Drosophila melanogaster
Source: FlyBase phenotype annotations (phenotypic class, or the anatomical structure affected)

Genes whose perturbation gives this phenotype (3):
- Dr (Drop): Dr<Δ68> PMID:9486795
- drl (derailed): drl<R343> PMID:8787750; drl<R300> PMID:8787750
- insc (inscuteable): insc<P8> PMID:7615665

Phenotype: muscle cell of abdominal 1 lateral transverse muscle 1
Any muscle cell (FBbt:00005074) that is part of some abdominal 1 lateral transverse muscle 1 (FBbt:00058495).
Identifier: FBbt:00000675
Synonyms: A1 LT1 cell
Parent terms: is a muscle cell of A1-7 lateral transverse muscle 1; is a abdominal 1 lateral transverse muscle cell; part of abdominal 1 lateral transverse muscle 1
